Organism: Mus musculus
Source: MSigDB 2026.2.Mm, GO biological process

Members (133):
- Aars1 (alanyl-tRNA synthetase 1)
- Adat1 (adenosine deaminase, tRNA-specific 1)
- Adat2 (adenosine deaminase, tRNA-specific 2)
- Adat3 (adenosine deaminase, tRNA-specific 3)
- AI597479 (expressed sequence AI597479)
- Akt1 (Akt serine/threonine kinase 1)
- Alkbh1 (alkB homolog 1, histone H2A dioxygenase)
- Alkbh8 (alkB homolog 8, tRNA methyltransferase)
- Angel2 (angel homolog 2)
- Ankrd16 (ankyrin repeat domain 16)
- Ankzf1 (ankyrin repeat and zinc finger domain containing 1)
- B3gntl1
- Bcdin3d (BCDIN3 domain containing)
- Cdk5rap1 (CDK5 regulatory subunit associated protein 1)
- Cdkal1 (CDK5 regulatory subunit associated protein 1-like 1)
- Clp1 (CLP1, cleavage and polyadenylation factor I subunit)
- Ctu1 (cytosolic thiouridylase subunit 1)
- Ctu2 (cytosolic thiouridylase subunit 2)
- Dalrd3 (DALR anticodon binding domain containing 3)
- Ddx1 (DEAD box helicase 1)
- Dph3 (diphthamine biosynthesis 3)
- Dtwd1 (DTW domain containing 1)
- Dtwd2 (DTW domain containing 2)
- Dus1l (dihydrouridine synthase 1 like)
- Dus2 (dihydrouridine synthase 2)
- Dus3l (dihydrouridine synthase 3 like)
- Dus4l (dihydrouridine synthase 4 like)
- Elac1 (elaC ribonuclease Z 1)
- Elac2 (elaC ribonuclease Z 2)
- Elp1 (elongator complex protein 1)
- Elp2 (elongator acetyltransferase complex subunit 2)
- Elp3 (elongator acetyltransferase complex subunit 3)
- Elp4 (elongator acetyltransferase complex subunit 4)
- Elp5 (elongator acetyltransferase complex subunit 5)
- Elp6 (elongator acetyltransferase complex subunit 6)
- Fars2 (phenylalanine-tRNA synthetase 2, mitochondrial)
- Ftsj1 (FtsJ RNA 2'-O-methyltransferase 1)
- Gon7 (GON7 subunit of KEOPS complex)
- Gtdc1
- Gtpbp3 (GTP binding protein 3)
- Hsd17b10 (hydroxysteroid (17-beta) dehydrogenase 10)
- Kti12 (KTI12 homolog, chromatin associated)
- Lcmt2 (leucine carboxyl methyltransferase 2)
- Mettl1 (methyltransferase 1, tRNA methylguanosine)
- Mettl2 (methyltransferase 2, methylcytidine)
- Mettl6 (methyltransferase 6, methylcytidine)
- Mettl8 (methyltransferase 8, methylcytidine)
- Mocs3 (molybdenum cofactor synthesis 3)
- Mpst (mercaptopyruvate sulfurtransferase)
- Mtfmt (mitochondrial methionyl-tRNA formyltransferase)
- Mto1 (mitochondrial tRNA translation optimization 1)
- Nat10 (N-acetyltransferase 10)
- Nemf (nuclear export mediator factor)
- Nsun2 (NOL1/NOP2/Sun domain family member 2)
- Nsun3 (NOL1/NOP2/Sun domain family member 3)
- Nsun4 (NOL1/NOP2/Sun domain family, member 4)
- Nsun6 (NOL1/NOP2/Sun domain family member 6)
- Osgep (O-sialoglycoprotein endopeptidase)
- Osgepl1 (O-sialoglycoprotein endopeptidase-like 1)
- Pop1 (processing of precursor 1, ribonuclease P/MRP family, (S. cerevisiae))
- Pop4 (processing of precursor 4, ribonuclease P/MRP family, (S. cerevisiae))
- Pop5 (processing of precursor 5, ribonuclease P/MRP family (S. cerevisiae))
- Pop7 (processing of precursor 7, ribonuclease P family, (S. cerevisiae))
- Prorp (protein only RNase P catalytic subunit)
- Ptcd1 (pentatricopeptide repeat domain 1)
- Pus1 (pseudouridine synthase 1)
- Pus10 (pseudouridylate synthase 10)
- Pus3 (pseudouridine synthase 3)
- Pus7 (pseudouridylate synthase 7)
- Pusl1 (pseudouridylate synthase-like 1)
- Pyroxd1 (pyridine nucleotide-disulphide oxidoreductase domain 1)
- Qng1 (Q-nucleotide N-glycosylase 1)
- Qtrt1 (queuine tRNA-ribosyltransferase catalytic subunit 1)
- Qtrt2 (queuine tRNA-ribosyltransferase accessory subunit 2)
- Rpp14 (ribonuclease P 14 subunit)
- Rpp21 (ribonuclease P 21 subunit)
- Rpp25 (ribonuclease P/MRP 25 subunit)
- Rpp25l (ribonuclease P/MRP 25 subunit-like)
- Rpp30 (ribonuclease P/MRP 30 subunit)
- Rpp38 (ribonuclease P/MRP 38 subunit)
- Rpp40 (ribonuclease P 40 subunit)
- Rpph1 (ribonuclease P RNA component H1)
- Rprl2 (ribonuclease P RNA-like 2)
- Rprl3 (ribonuclease P RNA-like 3)
- Rpusd1 (RNA pseudouridylate synthase domain containing 1)
- Rpusd2 (RNA pseudouridylate synthase domain containing 2)
- Rpusd4 (RNA pseudouridylate synthase domain containing 4)
- Rtcb (RNA 2',3'-cyclic phosphate and 5'-OH ligase)
- Rtraf (RNA transcription, translation and transport factor)
- Sars1 (seryl-tRNA synthetase 1)
- Sepsecs (Sep (O-phosphoserine) tRNA:Sec (selenocysteine) tRNA synthase)
- Slc35f2 (solute carrier family 35, member F2)
- Ssb (small RNA binding exonuclease protection factor La)
- Tarbp1 (TAR RNA binding protein 1)
- Thada (thyroid adenoma associated)
- Thg1l (tRNA-histidine guanylyltransferase 1-like (S. cerevisiae))
- Thumpd1 (THUMP domain containing 1)
- Thumpd2 (THUMP domain containing 2)
- Thumpd3 (THUMP domain containing 3)
- Tprkb (Tp53rk binding protein)
- Trdmt1 (tRNA aspartic acid methyltransferase 1)
- Trit1 (tRNA isopentenyltransferase 1)
- Trmo (tRNA methyltransferase O)
- Trmt1 (tRNA methyltransferase 1)
- Trmt10a (tRNA methyltransferase 10A)
- Trmt10b (tRNA methyltransferase 10B)
- Trmt10c (tRNA methyltransferase 10C, mitochondrial RNase P subunit)
- Trmt112 (tRNA methyltransferase 11-2)
- Trmt12
- Trmt13 (tRNA methyltransferase 13)
- Trmt1l (tRNA methyltransferase 1 like)
- Trmt44 (tRNA methyltransferase 44)
- Trmt5 (TRM5 tRNA methyltransferase 5)
- Trmt6 (tRNA methyltransferase 6)
- Trmt61a (tRNA methyltransferase 61A)
- Trmt9b (tRNA methyltransferase 9B)
- Trmu (tRNA 5-methylaminomethyl-2-thiouridylate methyltransferase)
- Trnt1 (tRNA nucleotidyl transferase, CCA-adding, 1)
- Trpt1 (tRNA phosphotransferase 1)
- Trub1 (TruB pseudouridine (psi) synthase family member 1)
- Trub2 (TruB pseudouridine (psi) synthase family member 2)
- Tsen15 (tRNA splicing endonuclease subunit 15)
- Tsen2 (tRNA splicing endonuclease subunit 2)
- Tsen34 (tRNA splicing endonuclease subunit 34)
- Tsen54 (tRNA splicing endonuclease subunit 54)
- Tyw1 (tRNA-yW synthesizing protein 1 homolog (S. cerevisiae))
- Tyw3 (tRNA-yW synthesizing protein 3 homolog (S. cerevisiae))
- Tyw5 (tRNA-yW synthesizing protein 5)
- Urm1 (ubiquitin related modifier 1)
- Wdr4 (WD repeat domain 4)
- Wdr6 (WD repeat domain 6)
- Yrdc (yrdC domain containing (E.coli))
- Zbtb8os (zinc finger and BTB domain containing 8 opposite strand)

Set: GOBP_TRNA_PROCESSING
tRNA processing
Exact source: GO:0008033
